# DNTTIP1 (deoxynucleotidyltransferase terminal interacting protein 1)

Organism: Homo sapiens
Source: ChEA3 tissue library, cervix
Content: genes co-expressed with the factor in samples of this tissue

Co-expressed genes (300):
PRKAR1B, NELFE, S100A11, FAM32A, PLP2, SPRYD3, MEA1, CIB1, DYNLRB1, RPS4X, RAB8A, LAMTOR1, GAPDH, PPP1R11, C11orf98, UXT, FBL, PRDX5, ZFPL1, S100A16, RAC1, SLPI, RPLP0, MRPL10, SNRPC,
HMGA1, SH3KBP1, RPS3, NUDC, FXYD5, RPL11, RPS2P5, C10orf90, BTF3, AATF, RHOC, SERPINF2, SPINDOC, EIF3H, CCDC86, EIF3I, PMF1, AHSA1, F8A1, ELK1, RELA, ABCF1, CHMP4B, RNF5, HCG4B,
IL22RA1, SURF2, AC004057.1, PPP4C, PPP1R14B, FAU, KARS1, ATF5, GPX1, PRMT5, RAMACL, ULBP3, HHLA1, TOMM34, ABCF2, BCL7B, AC002398.9, ALX1, CDC37, PSMD4P1, AK4P1, PSMB6, EBNA1BP2, WBP1LP2, STXBP2,
YKT6, PLIN3, RPS17, FHL3, NTS, FAM241B, DCTPP1, FARSA, EIF3G, ALDOA, SMS, CIDEB, RPS2, EEF1G, CDK5R2, VPS72, FOLR1, EIF2S2, AIP, RPL7A, APEX2, BRMS1, TNNT1, NUS1P1, RPLP1,
PAGR1, STX5, AC005943.2, SUMO3, RSL1D1, BORCS8-MEF2B, AL109927.1, KLK1, BANF1P2, C11orf24, CARD6, EIF4EBP1, TUBA4A, CDK2AP2, MRPS18A, GAGE2E, RPL29, UROC1, TUBG1, CAPNS1, UBQLN4, PSMC4, RTRAF, COTL1, SPR,
PIGT, TSPAN15, SAMD1, WFDC10B, PSMD3, GARIN5A, ABHD17C, CST3, SGTA, NOB1, TMEM219, POLR2C, WFDC3, PKM, C13orf42, PSMD8, RP11-396M11.1, TSR2, CISD3, HIRIP3, TAGLN2, HSPBP1, CDA, PSMD4, HLA-U,
BCKDK, LDHA, RAD23A, ARL8A, RPS4XP3, RP11-529K1.3, SCAMP2, MRPL28, UBL4A, COMMD7, MRPL49, SAMD10, MYO1G, PPP1R8, PHB1, CLIC1, PSME3, ELF4, MEN1, TPBG, COPZ1, NTSR2, PSMB7, BANF1, INO80B-WBP1,
NCOA5, SWI5, PDCD5, RNF208, BABAM1, NFKBIL1, MRM2, FOXF2, ERAL1, TSG101, PPP1CA, ATP5MF-PTCD1, BOLA2B, RP11-565P22.6, NXPE2, RPS5, ARPIN-AP3S2, RPS26, EI24, KIAA0319, ZNF395, PAF1, RHOT1P1, SNRPB, CIZ1,
RPS28P7, ZNF784, UBE2C, ZBTB9, RRAS, SLC44A3-AS1, MANBAL, ZNF768, AGTRAP, TRMT112, RPL4, RPL27, MFAP1, PSMC3, RHOD, RP11-212D19.4, FXYD4, DMTN, RPL12, CFAP184, NOL3, IL33R, PRELID1, PRPS2, S100A10,
MRPL43, KCTD5, HOXC10, WIZ, HSPD1P16, CD68, RARA, EIF3J, CCDC110, ISOC2, PA2G4, RPL28, ECE2, SLC38A5, STX4, RAB5IF, UBL7, RPL13AP20, HK2P1, ANP32A, CSTF2, FTSJ1, TUBA1C, DEPDC7, PSMB5,
ARID3C, C19orf33, PPIL1, PIERCE1, RP11-343C2.11, SERINC2, PPDPF, FDX2, PITPNA, ILF2, ROMO1, ACE2, SEC13, RHPN2, TUBB4B, DAZAP2, C3, COL4A6, POLE3, SYDE1, PINX1, AAR2, RPL23AP42, RP11-572P18.1, HDGF,
MRPS24, AGBL5, BUD13, SF3B4, LRRC59, STIP1, EIF3FP3, TSC22D4, BLVRB, CGA, PRR13, FAM50A, PCBD1, LYPLA2, RP11-277P12.6, MAPKAPK3, NSA2, ZNF890P, CCNB3, EFHD2, FZD10, RPUSD2, SZRD1, LSM12P1, COA4
